Organism: Rattus norvegicus
Source: Alliance of Genome Resources disease annotations
Evidence codes: IEA electronic annotation

Associated genes (1):
- Phyh (phytanoyl-CoA 2-hydroxylase): implicated via orthology, IEA based on PHYH (Hsa), Phyh (Mmu)

Further genes annotated to more specific terms (2):
Pex7, Ndrg1

Disease: Refsum disease
A lipid metabolic disorder that is characterized by a tetrad of clinical abnormalities: retinitis pigmentosa, peripheral neuropathy, cerebellar ataxia, and accumulation of an unusual branched-chain fatty acid, phytanic acid, in blood and tissues.
Identifier: DOID:10582
Synonyms: Adult Refsum Disease; Classic Refsum Disease; Hemeralopia Heredoataxia Polyneuritiformis; Hereditary Motor And Sensory Neuropathy Iv; Hereditary Motor and Sensory Neuropathy Type IV; Heredopathia Atactica Polyneuritiformis
Parent terms: is a motor peripheral neuropathy; is a lipid metabolism disorder; is a Metabolic Brain Diseases, Inborn; is a peroxisomal disease
Child terms with annotated genes: peroxisome biogenesis disorder 9B (1); Charcot-Marie-Tooth disease type 4D (1)
